PMC7791134 F3
Homo sapiens, Enrichr library PFOCR Pathways 2023

Study: PMC7791134
Set type: genes read from a pathway figure of a published paper
Resource: https://pfocr.wikipathways.org/

Genes (53):
CENPT TMEM215 RRM2 CKAP2L ADAM33 BUB1B AURKB PDE2A BIRC5 SPC25 CDK1 CCNB1 PNCK ASPM ECT2 CHRM5 MELK TRHR COL1A1 CIAO3 UBE2C ECEL1 CDCA2 HMMR PRND
HTR2C ECE2 TRH ESCO2 CEP55 KIF2C CCNB1-PS RAMP3 ZCCHC12 NUF2 GART BUB1 KIF11 TAC1 PDE11A FNDC1 ERCC6L TMIE GNG4 AVP ME2 NDC80 PBK MEI1 TACR3
TACR1 ADCYAP1 MAK
